ZNF286B (zinc finger protein 286B (pseudogene))
Homo sapiens, ChEA3 tissue library, muscle

Content: genes co-expressed with the factor in samples of this tissue

Co-expressed genes (300):
STK31, CEP41, ZNF829, ORC6, RP11-566K19.12, AMER3, KCNJ15, GLRA3, ZNF813, SLC44A3-AS1, SLC12A1, NAALADL2, SPC25, LRRD1, NME7, EPS15P1, TYR, CFAP92, TTC6, PRR27, ZNF826P, MACC1, ZNF99, ANKRD18B, GYG2P1,
POU5F1B, ELL2P3, LGSN, POTEI, TDRD12, OR5T3, FUT9, OR4A14P, MMS22L, RP11-574M7.1, MYO3B, SNTN, DZANK1, FRRS1L, SIGLEC10, EXPH5, SLC25A53, ZFP82, RP11-290L7.5, RP11-402K9.1, CNGB1, HERC2P4, ELAVL4, DNAH7, AC008132.13,
EFCAB11, GJA10, KSR2, HSD17B2, RP11-331G2.6, ZNF675, ADH4, TBR1, AC005281.1, TPTE, SMIM31, XKR4, SLCO1A2, BEND2, PCDHB1, IQANK1, CDH7, TMPRSS12, KHDC1, TMPRSS11BNL, RFX4, SCIN, SLC28A2, BAGE2, XRCC2,
PPIP5K2, ZNF765, XKR9, CCDC144NL, GLIPR1L2, STXBP4, SCLY, ZBTB8B, STPG1, HTN3, DDX18, SYT16, LRTM3, DNTTIP2, HRH4, TTC16, OFCC1, EFHC1, MOSPD2, POTEH, RP1, CCDC148, RP11-15G8.1, HERC2P8, KCNV1,
AC018717.2, SEPTIN14, GRAMD4P3, HHLA1, FCRL2, GLYATL1, GABRG3, SKINT1L, CFHR4, LDHAL6CP, RP11-153M7.3, HERC2P5, CTD-2311M21.2, ESCO2, RP11-680E19.1, RSU1P2, GSG1, TCTN1, SLC13A5, SCGB3A2, DCDC1, CDKL5, BOD1L2, SLC9A4, OR7E94P,
USP8, CFAP47, MAB21L3, AGGF1P5, DLGAP2, ZNF321P, RP3-454G6.2, ANKRD18DP, RP11-749H20.3, DDX25, WHAMMP3, HYDIN, UGT8, PRDM7, GRIN2B, SHC4, PLEKHS1, RP11-341D18.2, NOS2P3, FAM153B, CCNYL2, CTRC, SFTPB, TRABD2A, CFAP20DC,
PPIAL4G, GNRHR2, GXYLT1P4, CFAP221, CCR4, RP11-153I24.5, SPINK9, PTPRVP, SEMG2, EYS, SCD5, EXD1, TBC1D32, HTN1, TTLL9, AC073065.3, LUZP2, GOLGA8F, NPFFR1, TEX15, GNGT1, ZNF72BP, FHAD1, TCAM1P, SYCP1,
AP002962.1, ZNF583, TOPAZ1, ZKSCAN3, IL5RA, ZNF200, PACRGL, TMEM68, LINC02898, ODF2L, GRID2, ANKRD20A8P, SPMIP5, FAM231D, AC105342.1, FBXO24, TTYH1, PCDHA4, OR4G1P, GRM5, OR52A1, SLC4A8, EPPIN, CSMD3, DNAH6,
ROCK1P1, CRYBB2P1, TMEM239, VN2R3P, AC008565.1, CREG2, SACK1F, DMBT1L1, DISP2, CALB1, DSG4, SRD5A1, SAG, ANKRD36BP2, MGAT4C, PUS7L, ATP8B3, RP11-308D16.2, CFAP65, ABCA13, REXO1L1P, CHST6, ST8SIA3, NOX5, DNAH14,
C18orf63, HTR2C, RP11-526D8.7, ZNF766, GABRA1, ANKRD31, ARHGAP42P5, CLNK, SLC19A4P, LRRIQ1, ASZ1, FAM9B, RGSL1, CCDC122, CHIAP2, RP5-1000K24.2, OR2H1, RP1-274L7.4, AP1S3, DYNAP, ADAD1, CTB-134H23.3, MRPS17P1, TBC1D8B, BRS3,
ACBD7, ATP5MGL, SSX6P, EIF4E, OR11A1, RP11-626K17.5, ZNF66, DCC, ZNF26, ZNF486, TCAF2, ANKRD20A3P, RP11-1134I14.2, MOBP, PLA2G4D, COL6A5, DOCK8-AS1, PCSK5, TMEM45A, ASB3, KIF6, NEK5, AC010091.1, HCFC2P1, KLRD1,
HRG, NPB, ZNF101, RGS13, KCNMB3, MARVELD2, PPIL6, FAM111B, MC2R, HTRA4, CTB-95D12.1, USH2A, HSFY1P1, ABCC13, GABRA6, GPRC6A, SVOPL, CFAP54, CDC20B, CA5A, MTAP, RPL23AP82, KLRK1, MORC4, TSPAN10
